Organism: Homo sapiens
Source: ChEA3 tissue library, skin
Content: genes co-expressed with the factor in samples of this tissue

Co-expressed genes (300):
ADGRD1, PRRX2, OSR2, MRGPRF, ADAM33, RIPOR3, SOD3, IGFBP4, NFASC, LOXL1, C1R, FBLN5, PTGIS, MASP1, THY1, FOXF2, PODN, PALM, CEMIP, GGTLC4P, CNTNAP1, CD248, CLEC3B, CPZ, NID2,
OAF, S1PR3, ALPK2, TWIST2, NFATC4, ADM, ZCCHC24, LMOD1, CALHM2, LAMA4, SLC1A7, SECTM1, IRAG1, CLIP3, LMCD1, ADRA2A, BDKRB2, ALDH3B1, NUMBL, TWIST1, C1RL, PCOLCE, SELENOM, PODNL1, MXRA8,
PTX3, ADGRA2, CD99, EGFL6, OLFML3, IL1R1, SVEP1, KANK2, DRAM1, C1S, SHOX2, SNED1, MYL9, EFEMP2, VASN, RECK, CXCL12, MRC2, GRK5, ENG, MYLK, PDZRN3, CREB3L1, ACE, TSHZ1,
FBLN2, ATP6V0CP3, TRIOBP, TGFB1I1, COL1A2, VAMP5, PLAC9, WNT2, CXCL6, HOXA11, F10, COL1A1, AC234582.2, RTL8C, GJD3, HSPB2-C11orf52, PDE4A, ADAMTS2, BAG2, FKBP9, AC090094.1, TP53I11, SH2D4A, PTH1R, SIM1,
RBPMS, FBN2, RAB3IL1, SULF1, S100A4, FLT3LG, SPEG, CERCAM, IL15RA, LBH, C14orf132, TCEAL3, MAP1A, JDP2, NRSN2, PDGFRA, LIMS2, LGALS1, SSC5D, ARHGEF25, CCDC102A, PARVA, HIC1, DENND2A, ELN,
EVA1B, MEIS3, CCDC92, INMT, TRIM8, EMILIN2, ZYX, VSIR, A4GALT, CTIF, COL6A1, ACVRL1, RP11-578F21.10, ID2, AEBP1, CDH11, RABAC1, P3H3, WI2-1896O14.1, RP1-192P9.1, ENPP2, FMOD, ERFE, LAYN, TPM2,
FAM114A1, ZBTB47, COL6A2, RCN3, PDLIM2, KCND3, EHD2, DDR2, SERPING1, POM121L1P, BIN1, TNFSF12, ITGB1P1, CALU, PLPP3, CYB5R3, DAPK2, LAMB2, TNS2, FLOT1, SRD5A2, SLC2A10, CSF1, ST6GALNAC6, POM121L9P,
MGLL, COLEC12, ADORA1, FBLN1, THBS1, SYT11, NID1, ISLR, PDIA5, TMTC1, CACNA1C, ILK, PKIG, MAB21L1, RP5-1024G6.9, B3GNT9, GLIS2, TMEM98, FBXL7, NHERF2, CLMP, PLIN3, EMILIN1, ANXA5, MOXD1,
PLXND1, NATD1, CBLN3, FAM20A, PARP3, SGCE, SYDE1, SLIT3, PDGFRB, CBX6, SPOCD1, PRAF2, SELENBP1, FHL1, CRLF1, MSRB3, NNMT, TMEM47, FGFR1, SDK1, STING1, AHRR, FAM20C, PF4V1, PDLIM7,
ADCY3, PIP5K1C, RSPO3, HHIPL1, SEMA3B, PLEKHA4, PCOLCE2, VSTM4, ABL1, FAP, GLT8D2, PAMR1, COL16A1, PNMA8B, GPR176, C1orf198, LPAR1, CAVIN3, SEC24D, LY6E, MAPK3, SHFL, CUEDC1, WNT5A, PRELP,
VKORC1, MAN2B2, TBX5, CLEC11A, ADCY4, PCDH18, CNN2, TAGLN, CDC42EP2, GGT5, TMEM119, GPSM1, GRID1, HSPB6, DENND2B, MAGED1, BHMT2, GRIA3, S1PR2, FBN1, PRR16, CXXC5, SEC31A, LRP1, GLIPR2,
ROR2, IGFBP6, MMP2, TWSG1, PAPSS2, SYNPO2, CAMK1, SYNC, DCN, BACE1, ADAM12, VGLL3, THBS2, BOC, KAZALD1, KIF7, ACKR4, DMPK, RAB13, ATP8B2, SGCB, MME, MYO1C, FLNC, COL8A2

Transcription factor: TBX4 (T-box transcription factor 4)
